Organism: Rattus norvegicus
Source: Gene Ontology annotations
Aspect: molecular function
Evidence codes: IBA biological aspect of ancestor; IEA electronic annotation; ISO sequence orthology; ISS sequence or structural similarity

Genes annotated directly (4):
- Slc25a17 (solute carrier family 25 member 17): enables, IEA; ISO
- Slc25a16 (solute carrier family 25 member 16): enables, ISS; IBA; ISO
- Slc25a42 (solute carrier family 25, member 42): enables, ISS; ISO
- Dna2 (DNA replication helicase/nuclease 2): enables, ISO

GO term: coenzyme A transmembrane transporter activity
Enables the transfer of coenzyme A from one side of a membrane to the other. Coenzyme A, 3'-phosphoadenosine-(5')diphospho(4')pantatheine, is an acyl carrier in many acylation and acyl-transfer reactions in which the intermediate is a thiol ester.
Identifier: GO:0015228
Parent terms: is a organophosphate ester transmembrane transporter activity; is a nucleobase-containing compound transmembrane transporter activity; is a sulfur compound transmembrane transporter activity
